# Exanthem

Organism: Homo sapiens
Source: Human Phenotype Ontology gene annotations

A widespread rash.

Genes with this phenotype in their diseases (1):
- TBK1 (TANK binding kinase 1): autoinflammation with arthritis and vasculitis (OMIM:620880, 1/1)

Further genes annotated to more specific terms (22):
ANK1, ASXL1, BTNL2, CBL, EPB42, HLA-DRB1, IKBKG, KIT, MVK, NLRP3, PRF1, RUNX1, SLC4A1, SPTA1, SPTB, SRSF2, STX11, STXBP2, TET2, TNFRSF1A, UNC13D, ZNFX1

Identifier: HP:4000054
Parent terms: is a Skin rash
Child terms with annotated genes: Morbilliform rash (1); Maculopapular exanthema (21)
